# inner cell mass cell differentiation

Organism: Rattus norvegicus
Source: Gene Ontology annotations
Aspect: biological process
Evidence codes: ISO sequence orthology

The process in which a relatively unspecialized cell acquires specialized features of an inner cell mass cell.

Genes annotated directly (6):
- Tfap2c (transcription factor AP-2 gamma): involved in, ISO
- Hnf1b (HNF1 homeobox B): acts upstream of or within, ISO
- Ctr9 (CTR9 component of Paf1/RNA polymerase II complex): acts upstream of or within, ISO
- Nr5a2 (nuclear receptor subfamily 5, group A, member 2): involved in, ISO
- Nle1 (notchless homolog 1): acts upstream of or within, ISO
- Tet1 (tet methylcytosine dioxygenase 1): acts upstream of or within, ISO | involved in, ISO

Further genes annotated to more specific terms (4):
- Lats1 (large tumor suppressor kinase 1)
- Lats2 (large tumor suppressor kinase 2)
- Prdm14 (PR/SET domain 14)
- Sox17 (SRY-box transcription factor 17)

Identifier: GO:0001826
Parent terms: is a cell differentiation; part of blastocyst formation
Child terms with annotated genes: inner cell mass cell fate commitment (3); inner cell mass cellular morphogenesis (3)
